Cell type: Endothelial cell, Bone marrow, Non-small Cell Lung Cancer
Species: Homo sapiens
Database: CellMarker 2.0
Cell Ontology: CL:0000115
Papers: Cancer-educated mesenchymal stem cells promote the survival of cancer cells at primary and distant metastatic sites via the expansion of bone marrow-derived-PMN-MDSCs. Cell death & disease 2019 (PMID 31819035)
Tissue: Bone marrow
Condition: Non-small Cell Lung Cancer

Marker genes (1):
- PECAM1 (platelet and endothelial cell adhesion molecule 1): reported as CD31; experiment (PMID 31819035)
